Organism: Bos taurus
Source: Gene Ontology annotations
Aspect: molecular function
Evidence codes: IBA biological aspect of ancestor; IEA electronic annotation; ISS sequence or structural similarity

Genes annotated directly (5):
- GLUL (glutamate-ammonia ligase): enables, IEA; ISS
- YKT6 (YKT6 v-SNARE homolog): enables, ISS
- ZDHHC16 (zinc finger DHHC-type palmitoyltransferase 16): enables, IEA; ISS
- ZDHHC4 (zinc finger DHHC-type palmitoyltransferase 4): enables, IEA; IBA; ISS
- ZDHHC5 (zinc finger DHHC-type palmitoyltransferase 5): enables, IEA; ISS

Genes annotated directly: enables, IEA; IBA (9):
- F1MVC6
- G3X756
- ZDHHC12 (zinc finger DHHC-type palmitoyltransferase 12)
- ZDHHC13 (zinc finger DHHC-type palmitoyltransferase 13)
- ZDHHC14 (zinc finger DHHC-type palmitoyltransferase 14)
- ZDHHC17 (zinc finger DHHC-type palmitoyltransferase 17)
- ZDHHC2 (zinc finger DHHC-type palmitoyltransferase 2)
- ZDHHC22 (zinc finger DHHC-type palmitoyltransferase 22)
- ZDHHC24 (zinc finger DHHC-type containing 24)

Genes annotated directly: enables, IEA (10):
- A0A3Q1M403
- HHAT (hedgehog acyltransferase)
- ZDHHC1 (zinc finger DHHC-type containing 1)
- ZDHHC15 (zinc finger DHHC-type palmitoyltransferase 15)
- ZDHHC18 (zinc finger DHHC-type palmitoyltransferase 18)
- ZDHHC19 (zinc finger DHHC-type palmitoyltransferase 19)
- ZDHHC23 (zinc finger DHHC-type palmitoyltransferase 23)
- ZDHHC3 (zinc finger DHHC-type palmitoyltransferase 3)
- ZDHHC7 (zinc finger DHHC-type palmitoyltransferase 7)
- ZDHHC8 (zinc finger DHHC-type palmitoyltransferase 8)

Genes annotated directly: enables, IEA; ISS; IBA (4):
- ZDHHC21 (zinc finger DHHC-type palmitoyltransferase 21)
- ZDHHC20 (zinc finger DHHC-type palmitoyltransferase 20)
- ZDHHC6 (zinc finger DHHC-type palmitoyltransferase 6)
- ZDHHC9 (zinc finger DHHC-type palmitoyltransferase 9)

GO term: protein-cysteine S-palmitoyltransferase activity
Catalysis of the transfer of a palmitoyl (systematic name, hexadecanoyl) group to a sulfur atom on the cysteine of a protein molecule, in the reaction hexadecanoyl-CoA + L-cysteinyl-[protein] = CoA + S-hexadecanoyl-L-cysteinyl-[protein].
Identifier: GO:0019706
Parent terms: is a palmitoyltransferase activity; is a protein-cysteine S-acyltransferase activity
Child terms with annotated genes: Ras palmitoyltransferase activity (1)
